Frankia casuarinae: curated Gene Ontology annotations
Source: UniProt-GOA
Evidence codes: IDA direct assay; ISS sequence or structural similarity

cell septum (cellular component, GO:0030428)
- ssgB (Sporulation-specific cell division protein SsgB): located in, ISS
- Francci3_3418 (Sporulation-specific cell division protein Francci3_3418): located in, ISS

divisome complex (cellular component, GO:1990586)
- ssgB: part of, ISS

spore wall (cellular component, GO:0031160)
- ssgB: located in, ISS

asexual sporulation resulting in formation of a cellular spore (biological process, GO:0043936)
- ssgB: involved in, IDA PMID:19567872

cell division (biological process, GO:0051301)
- ssgB: involved in, IDA PMID:19567872

cell septum assembly (biological process, GO:0090529)
- ssgB: involved in, ISS

hyphal growth (biological process, GO:0030448)
- ssgB: involved in, ISS

positive regulation of cell division (biological process, GO:0051781)
- ssgB: involved in, ISS

spore wall assembly (biological process, GO:0042244)
- ssgB: involved in, ISS
